Disease: developmental and epileptic encephalopathy, 69
Species: Homo sapiens
Database: GenCC gene-disease validity submissions
Identifier: MONDO:0032657

Genes (1):
- CACNA1E (calcium voltage-gated channel subunit alpha1 E): strong (autosomal dominant, Ambry Genetics); definitive (autosomal dominant, Ambry Genetics); strong (autosomal dominant, Illumina) PMID:21139605 PMID:30343943; strong (autosomal dominant, Labcorp Genetics (formerly Invitae)) PMID:26795593 PMID:29942082; 1 more
